Cricetiscus sungorus: curated Gene Ontology annotations
Source: UniProt-GOA
Evidence codes: IDA direct assay; ISS sequence or structural similarity; TAS traceable author statement

extracellular region (cellular component, GO:0005576)
- OBP (Odorant-binding protein): located in, IDA PMID:21912180; located in, IDA PMID:24993820
- IFNG (Interferon gamma): located in, ISS
- FSHB (Follitropin subunit beta): located in, ISS

follicle-stimulating hormone complex (cellular component, GO:0016914)
- FSHB: part of, ISS

membrane (cellular component, GO:0016020)
- OPN4 (Melanopsin): located in, TAS PMID:15698924

mitochondrial inner membrane (cellular component, GO:0005743)
- MT-ND4L (NADH-ubiquinone oxidoreductase chain 4L): located in, ISS
- MT-ND4 (NADH-ubiquinone oxidoreductase chain 4): located in, ISS
- UCP1 (Mitochondrial brown fat uncoupling protein 1): located in, ISS
- MT-ND3 (NADH-ubiquinone oxidoreductase chain 3): located in, ISS

perikaryon (cellular component, GO:0043204)
- OPN4: located in, ISS

plasma membrane (cellular component, GO:0005886)
- OPN4: located in, ISS

respiratory chain complex I (cellular component, GO:0045271)
- MT-ND4L: part of, ISS

11-cis retinal binding (molecular function, GO:0005502)
- OPN4: enables, ISS

G protein-coupled photoreceptor activity (molecular function, GO:0008020)
- OPN4: enables, ISS

NADH dehydrogenase (ubiquinone) activity (molecular function, GO:0008137)
- MT-ND4L: enables, ISS
- MT-ND4: enables, ISS
- MT-ND3: enables, ISS

cardiolipin binding (molecular function, GO:1901612)
- UCP1: enables, ISS

follicle-stimulating hormone activity (molecular function, GO:0016913)
- FSHB: enables, ISS

long-chain fatty acid binding (molecular function, GO:0036041)
- UCP1: enables, ISS

oxidative phosphorylation uncoupler activity (molecular function, GO:0017077)
- UCP1: enables, ISS

purine ribonucleotide binding (molecular function, GO:0032555)
- UCP1: enables, ISS

G protein-coupled receptor signaling pathway (biological process, GO:0007186)
- FSHB: involved in, ISS

adaptive thermogenesis (biological process, GO:1990845)
- UCP1: involved in, ISS

adenylate cyclase-activating G protein-coupled receptor signaling pathway (biological process, GO:0007189)
- OPN4: involved in, ISS

adenylate cyclase-inhibiting G protein-coupled receptor signaling pathway (biological process, GO:0007193)
- OPN4: involved in, ISS

cellular response to fatty acid (biological process, GO:0071398)
- UCP1: involved in, ISS

cellular response to hormone stimulus (biological process, GO:0032870)
- UCP1: involved in, ISS

cellular response to reactive oxygen species (biological process, GO:0034614)
- UCP1: involved in, ISS

hemoglobin biosynthetic process (biological process, GO:0042541)
- Q8VHP1 (Inhibin alpha chain): involved in, ISS

hyaloid vascular plexus regression (biological process, GO:1990384)
- OPN4: involved in, ISS

mitochondrial electron transport, NADH to ubiquinone (biological process, GO:0006120)
- MT-ND4: involved in, ISS
- MT-ND3: involved in, ISS

mitochondrial respiratory chain complex I assembly (biological process, GO:0032981)
- MT-ND4: involved in, ISS

mitochondrial transmembrane transport (biological process, GO:1990542)
- UCP1: involved in, ISS

optokinetic behavior (biological process, GO:0007634)
- OPN4: involved in, ISS

phospholipase C-activating G protein-coupled receptor signaling pathway (biological process, GO:0007200)
- OPN4: involved in, ISS

phototransduction (biological process, GO:0007602)
- OPN4: involved in, ISS

proton transmembrane transport (biological process, GO:1902600)
- UCP1: involved in, ISS

regulation of circadian rhythm (biological process, GO:0042752)
- OPN4: involved in, ISS

regulation of reactive oxygen species biosynthetic process (biological process, GO:1903426)
- UCP1: involved in, ISS

response to nutrient levels (biological process, GO:0031667)
- UCP1: involved in, ISS

response to temperature stimulus (biological process, GO:0009266)
- UCP1: involved in, ISS

visual perception (biological process, GO:0007601)
- OPN4: involved in, ISS
